Organism: Xenopus laevis
Source: Gene Ontology annotations
Aspect: biological process
Evidence codes: IEA electronic annotation

Genes annotated directly: acts upstream of or within, IEA (33):
- ablim1.S (actin binding LIM protein 1 S homeolog)
- ablim2.L (actin binding LIM protein family member 2 L homeolog)
- ablim3.L (actin binding LIM protein family member 3 L homeolog)
- ablim3.S (actin binding LIM protein family member 3 S homeolog)
- add1.L (adducin 1 L homeolog)
- add1.S (adducin 1 S homeolog)
- agrn.S (agrin S homeolog)
- avil.L (advillin L homeolog)
- cap1.L
- cap1.S
- cap2.L
- cap2.S
- cdc42bpa.L (CDC42 binding protein kinase alpha L homeolog)
- cdc42bpa.S (CDC42 binding protein kinase alpha S homeolog)
- cdc42bpb.L (CDC42 binding protein kinase beta L homeolog)
- dmtn.L (dematin actin binding protein L homeolog)
- dmtn.S (dematin actin binding protein S homeolog)
- fmnl1.L (formin like 1 L homeolog)
- fmnl2.L (formin like 2 L homeolog)
- fmnl3.S (formin like 3 S homeolog)
- gan.L (gigaxonin L homeolog)
- gan.S (gigaxonin S homeolog)
- lats1.S (large tumor suppressor kinase 1 S homeolog)
- myh9.L (myosin heavy chain 9 L homeolog)
- myh9.S (myosin heavy chain 9 S homeolog)
- pak5.L (p21 (RAC1) activated kinase 5 L homeolog)
- rhou.L (ras homolog family member U L homeolog)
- rhou.S (ras homolog family member U S homeolog)
- rhov.L (ras homolog family member V L homeolog)
- vil1.L (villin 1 L homeolog)
- vil1.S (villin 1 S homeolog)
- vill.L (villin like L homeolog)
- vill.S (villin like S homeolog)

Further genes annotated to more specific terms (300):
wasl.S, cdc20b.L, hook3.L, rbm4.L, dstn.S, tubgcp3.S, rhoj.L, cep43.L, nusap1.L, inf2.S, lmod2.S, nusap1.S, was.S, drc1.L, prc1.2.L, dctn1.L, ccp110.L, washc1.L, cfap44.L, flnb.L, dnaaf6.L, lmo7.L, haus2.L, aurkb.L, ntmt1.S,
gja8.L, camsap3.L, ccdc39.L, inf2.L, epb41l3.L, daam1.L, nde1.S, rhof.S, fam171a1.L, spire1.S, fmn1.L, kif19.S, prc1.S, uvrag.S, epb41.S, pls1.L, cep70.L, lzts2.S, fscn2.S, epb41l2.L, arpc2.L, parva.S, actn1.L, cfl2.L, wasl.L,
haus4.L, aspm.L, rhoq.S, flnc.S, spice1.L, spdl1.L, map7d2.L, capzb.S, capzb.L, dvl2.L, fscn2.L, rflnb.L, ralb.S, pcm1.L, dnah12.L, poc1b.L, map1b.S, ssx2ip.S, adprhl1.L, fscn1.L, gpr4l.L, cep63.L, rock2.S, cnn1.S, cdca8.L,
intu.S, map7d1.S, dnah3.S, map6.S, KIAA0753.S, ppl.L, plk4.L, pfn1.L, lzts2.L, pafah1b1.S, sclt1.S, limch1.L, rhoj.S, plec.S, tacc2.S, sfrp5.L, cdca9.S, spire2.S, arpc1b.S, map9.L, ssx2ip.L, ralb.L, ralbp1.S, cenpe.L, ckap5.L,
e2f4.S, pfn1.S, map6.L, cav1.L, arpc1b.L, rflna.L, haus5.L, vasp.L, wasf2.S, incenp.L, sass6.L, wdpcp.L, haus6.L, katnal1.L, pls3.L, spast.L, drg1.L, arpc5l.S, parvb.S, parvg.S, znf207.S, dvl1.S, ndc80.L, catip.L, nde1.L,
arpc3.S, birc5l.L, adprhl1.S, dvl3.L, xirp2.L, rock2.L, ntmt1.L, dnaaf8.L, xirp2.S, katnal2.L, rac1.L, dvl1.L, rock1.L, synm.L, krt8.S, xirp1.L, diaph1.L, daw1.S, cep126.L, wasf1.S, cep350.L, rflnb.S, gapdh.S, cfl2.S, tubg1.L,
tubgcp4.L, evl.S, dsp.L, knstrn.L, arpc3.L, arpc5l.L, rbm14.S, srf.L, daam1.S, map7.S, aurka.L, arpc1a.S, spef1.S, tnfaip1.L, tppp3.L, aurka.S, pclaf.S, evl.L, dcx.L, dnaaf11.L, pafah1b1.L, clasp1.L, tubg1.S, csnk1a1.L, tubgcp4.S,
odad4.L, des.S, spast.S, tubgcp3.L, cep192.L, ppl.S, aurkb.S, tacc3.L, cntrob.L, katna1.S, haus7.S, dnaaf2.L, dnaaf10.L, phactr1.S, eppk1.S, rflna.S, cep152.L, map7d2.S, kif2c.L, epb41.L, spc25.L, incenp.S, clxn.S, kiz.S, dcx.S,
map1b.L, brk1.S, wasf3.S, rock1.S, tacc1.S, cfap46.L, dnaaf3.L, cnn3.S, cdk5rap2.L, fgf13.L, hook1.L, tpx2.L, macf1.S, stmn1.L, spire1.L, pierce1.S, phactr4.S, ccp110.S, cdc42ep2.L, plk1.S, dstn.L, cep20.L, cep44.L, cnn3.L, kif2a.L,
zmynd10.L, hook3.S, ckap5.S, wasf2.L, tubgcp2.L, cul3.L, lcp1.S, bccip.L, mcidas.S, arpc5.L, wasf1.L, prc1.L, haus8.L, hook2.L, cnn2.L, diaph3.L, pfn2.L, lmod2.L, haus6.S, rhof.L, dst.L, mrtfa.S, kif24.L, rhoq.L, limch1.S,
daam2.S, rbm14.L, dclk1.S, drc2.S, parva.L, was.L, cnn2.S, diaph2.L, actn1.S, camsap1.S, map7d1.L, tmsb4x.L, tubgcp6.L, uvrag.L, birc5l.S, cfl1.L, prc1.2.S, ccdc78.S, dvl3.S, pls1.S, wasll.L, hook1.S, katnb1.S, haus3l.L, pacsin2.S,
map1a.S, spire2.L, lcp1.L, brk1.L, cul3.S, rsph9.L, wasf3.L, fscn1.S, katnb1.L, odad3.L, clasp1.S, katnal1.S, phactr4.L, dnaaf19.L, poc5.L, tacc3.S, flnc.L, cfl1.S, ndc80.S, pacsin1.S, tacc1.L, wasll.S, tppp3.S, cep350.S, spdl1.S

GO term: cytoskeleton organization
A process that is carried out at the cellular level which results in the assembly, arrangement of constituent parts, or disassembly of cytoskeletal structures.
Identifier: GO:0007010
Synonyms: cytoskeleton organisation
Parent terms: is a organelle organization
Child terms with annotated genes: microtubule cytoskeleton organization (165); actin cytoskeleton organization (127); cortical cytoskeleton organization (5); establishment or maintenance of cytoskeleton polarity (2); septin cytoskeleton organization (1); intermediate filament cytoskeleton organization (11)
